# Top 500 up genes for SARS-CoV-2 infection in Rhesus macaques at Group 2 dose in Bronchoalveolar Lavage at 4 DPI from GSE156701

Organism: Homo sapiens
Source: Enrichr library COVID-19 Related Gene Sets 2021
Set type: gene sets from coronavirus studies: infection signatures, host interactors and screen hits
Resource: https://maayanlab.cloud/covid19/

Genes (468):
ABI3, ADA, ADAM19, ADAR, ADCK1, ADRA2A, ADRB3, ADSL, AEN, AIRE, ALDH1A2, ANKFY1, ANKLE1, ANKRD36, APOBEC3A, APOBEC3B, APOBEC3H, APOL1, APOL2, APOL6, AQP5, AQP9, ARHGAP17, ARHGAP22, ARHGEF40,
ARL10, ASPHD2, ASS1, AURKA, AURKC, AZU1, BACH2, BCL11A, BLK, BLNK, BPIFB1, BRCA2, BST2, BTLA, BTN3A1, BUB1, C1S, C3, CARD11, CBFA2T3, CCDC50, CCL1, CCL8, CCNB2, CCNO,
CCR5, CCR9, CD180, CD27, CD28, CD300E, CD34, CD38, CD79A, CD86, CDC20, CDC20B, CDC42EP1, CDH15, CDK5RAP1, CDT1, CDYL2, CENPT, CEP170, CEP85L, CHRNA1, CHST15, CHST7, CLCA1, CLCA2,
CLEC4C, CLN8, CLNK, CMKLR1, CMPK2, CNP, CNR2, COL15A1, COL3A1, COL4A1, COL4A2, CREB3L2, CRTC3, CTPS1, CTSH, CUX2, CXCL10, CXCL11, CXCL13, CXCL9, CYP26A1, CYTIP, DDX60, DERL3, DHFR,
DHX58, DLEU7, DLGAP5, DNPEP, DTL, DTX3L, DYSF, EIF2AK2, ENHO, ENPP2, EPHB1, EPHB2, EPSTI1, ERN1, ERP27, FADS2, FAM171A1, FANCI, FBXL18, FBXO41, FCHSD2, FCN1, FCRLA, FER1L5, FGD6,
FKBP5, FLRT2, FLT3, FN1, FOXK1, FPR3, FRMD8, GABRP, GAL, GAL3ST4, GALNT7, GAN, GFRA1, GGT5, GIMAP1-GIMAP5, GIMAP4, GIMAP6, GIMAP8, GNA15, GNB4, GNLY, GPC1, GPR157, GPR171, GPR31,
GPRC5A, GPRIN2, GRAMD1B, GRAMD4, GRAP, GZMA, GZMB, GZMM, HAPLN3, HAVCR2, HEATR3, HELZ2, HERC5, HERC6, HES6, HGF, HHIPL1, HIRA, HMGA1, HSH2D, HSPA2, HTRA1, IDH2, IFI16, IFI27,
IFI44, IFI44L, IFI6, IFIH1, IFIT1, IFIT1B, IFIT2, IFIT3, IFIT5, IFITM1, IGFBP4, IGFBP7, IGLL5, IL18R1, IL21R, IL22RA1, IRAK1, IRF4, IRF7, ISG15, ISG20, ITGA5, JAK2, JAK3, KAT2A,
KCNA5, KCNIP3, KDM2B, KHDRBS3, KIFC1, KIRREL2, KLHDC7B, KLRC1, KLRC3, KLRD1, KLRF2, KNTC1, KRT14, KRT17, KRT5, KRT6A, KRT6C, LGALS3BP, LHFPL2, LIMD2, LIPG, LPAR5, LPCAT1, LRRN4, LY6D,
LY6E, MAFB, MAN1A1, MAP2K6, MAP3K14, MAPK12, MARCKSL1, MAST1, MCFD2, MEF2C, MFSD12, MKI67, MMP11, MMP17, MN1, MOV10, MOXD1, MPP1, MS4A4A, MS4A6A, MTMR4, MTPAP, MUC12, MUC2, MX1,
MX2, MXRA8, MYADM, MZB1, NAPSA, NDRG1, NGFR, NKG7, NPC1, NPR1, NPTX2, NREP, NRP1, NSMF, NT5DC2, NUP205, OAS1, OAS2, OAS3, OASL, ODC1, OLFM1, OLFML2B, OPN3, OR52B6,
P2RY10, P2RY8, PACSIN1, PADI3, PALD1, PAQR6, PARP10, PARP11, PARP14, PARP15, PARP9, PAX5, PBK, PCSK1N, PDE7A, PDPN, PELO, PHACTR2, PHF11, PI4K2B, PIK3R5, PIP5KL1, PKMYT1, PKN3, PKP1,
PLA2G2D, PLA2G4C, PLA2G7, PLBD2, PLCL1, PLD3, PLD4, PLEKHD1, PLEKHO1, PLIN3, PLK4, PML, PNPLA3, POLK, POPDC1, POU2F2, PPFIBP2, PPM1J, PRF1, PROSER1, PRTN3, PSG3, PTCRA, PTGIR, PTP4A3,
PTPRS, PVRIG, PYHIN1, RAB15, RAB8B, RACGAP1, RASA4, RASGRP3, RCSD1, RDH12, RELB, RGL1, RIGI, RNF39, RPS15A, RPS6KA4, RRM2, RSAD2, RUNX2, RUNX3, SACK1D, SAMD4A, SAMD9, SAMD9L, SAMHD1,
SCIMP, SDC3, SEC23IP, SEC24D, SEL1L3, SELL, SEMA5A, SERPINB10, SERPING1, SFMBT2, SFN, SH2D3C, SH2D6, SIAH3, SIGLEC1, SIGLEC14, SIGLEC5, SLA2, SLAMF6, SLC15A4, SLC16A12, SLC1A3, SLC20A1, SLC24A3, SLC24A4,
SLC25A51, SLC2A5, SLC35F3, SLC36A1, SLC38A5, SLC39A14, SLC43A1, SLC43A2, SLC46A2, SLC47A1, SLC7A8, SLC9A9, SLCO5A1, SLFN5, SMCHD1, SNN, SNTA1, SP140, SPTB, SRC, SRGAP2, SRPK3, ST3GAL5, ST6GALNAC5, ST8SIA4,
STARD13, STAT1, STAT2, SULF2, SUSD1, SYNGR1, TACC3, TBC1D8, TCF4, TCF7, TCP11L1, TFEC, TGFBR1, THBD, THEMIS2, TIGD7, TIGIT, TLE4, TLR6, TLR7, TLR9, TM4SF1, TMEM106A, TMEM123, TMEM156,
TMEM184B, TMEM184C, TMEM255A, TMEM37, TMEM86A, TMT1A, TNFRSF11A, TNFRSF17, TNFSF13B, TNS4, TOP2A, TOP3A, TOR1B, TREM2, TREML2, TRIM25, TRIM5, TRIM6, TRIP6, TTC24, TTC9C, TTYH3, TUBA1C, TYMP, UBE2L6,
UBQLNL, UHRF1, ULBP2, USP18, VANGL2, VDR, VSIG10L, VSIG4, VTN, XAF1, YIF1B, ZBP1, ZBTB46, ZC3H12D, ZEB1, ZNF100, ZNF101, ZP3

Study: GSE156701
